Organism: Homo sapiens
Source: Harmonizome dataset GO Biological Process Annotations 2023
Set type: biological process
Association: gene-biological process associations from curated gene annotations
Measurement: association by literature curation

Genes (235):
RPL13A, MRPL41, CHCHD1, RPS28, RPL29, RARS1, MRPL2, EIF5AL1, MRPL54, LARS1, EIF4G1, RPS2, MRPS26, MRPS7, GSPT1, MRPL11, HBS1L, SRBD1, RPS26, RPL37A, RPL3L, MRPS18C, MRPS27, RARS2, RPL10,
LARS2, GATB, MRPS25, PABPC4, ABCF1, HARS1, YARS2, RPL32, RPSA, DRG2, MRPL37, MRPL13, RPS20, RPL7A, RPS19, MRPS9, RPS5, RPS24, MRPL51, RPL14, AARS1, RPL31, MRPL24, MRPL9, MRPL33,
UBA52, RPL15, RPLP1, EEF1A1P5, RPL26, NDUFA7, IGF2BP3, EEF1A2, RPL37, RPL18, MRPL36, RRBP1, RPL34, MRPL57, MRPL42, COPS5, RPS23, MARS2, MRPL47, RACK1, VARS1, DRG1, RPL5, MRPL27, MRPS17,
MRPL49, RPL35A, ETF1, RPL21, RPL9, DARS1, GTPBP1, MRPL28, MRPL39, RPS17, RPL30, MRPS11, MRPS23, FAU, IARS2, RPS29, RPS6KB2, EIF5A2, RPS10, MRPL4, MRPS12, RPL39, RPL3, RPL17, FARS2,
RPL35, MRPL58, RPS7, MRPL23, MRPL22, RPS27A, GFM2, RPL27, MRPL40, EEF1D, MRPL35, EIF4EBP2, RPL23A, ABCE1, NARS1, WARS1, EEF1B2, EIF5A, RPL19, GATC, MRPL38, GARS1, IARS1, MRPS22, MRPL30,
MRPL44, RPS3A, WARS2, RPS9, MRPL21, RPS4Y1, MRPS15, ZC3H15, MRPS24, RPL27A, FASTKD2, EEF1A1, RPL7, RPL38, RPL6, MRPL10, RPL4, TNIP1, RPL13, HARS2, ASMT, RPS3, RPL18A, RPL26L1, RPS8,
RPS14, MRPS18A, RPL41, MRPS14, MRPL3, RPS4Y2, GADD45GIP1, AGO2, MRPL55, MRPL53, RPL22, EEF2, SARS1, QARS1, RPS4X, ZAR1L, RPS15A, MRPS18B, MRPL34, RPS18, MRPL16, FARSB, RPL36, MRPS34, MRPS33,
TSFM, EEF2K, MARS1, MTG1, RPLP0P6, RPLP0, FTSJ1, MRPL19, MRPL20, MRPS21, ZAR1, AURKAIP1, MRPL52, MRPL14, MRPL50, MRPS31, MRPS16, MRPS6, DAP3, MRPS5, RPL22L1, EPRS1, RWDD1, TUFM, MRPL1,
MRPL18, MRPL48, RPS16, MRPS30, GTPBP2, RPS13, MRPL17, RPL36AL, MRPL12, MRPL45, RPS21, RPL24, RPL10A, RPS25, RPS6, RPS11, MRPL46, QRSL1, RPL12, RPS27, GSPT2, RPLP2, RPS15, MRPS28, MRPL43,
EEF1G, DHPS, APEH, RPL11, MRPS2, RPL28, MRRF, PTCD3, RPL8, MRPS10

Gene list: translation
The cellular metabolic process in which a protein is formed, using the sequence of a mature mRNA molecule to specify the sequence of amino acids in a polypeptide chain. Translation is mediated by the ribosome, and begins with the formation of a ternary complex between aminoacylated initiator methionine tRNA, GTP, and initiation factor 2, which subsequently associates with the small subunit of the ribosome and an mRNA. Translation ends with the release of a polypeptide chain from the ribosome. (Gene Ontology, GO_0006412)
Link: http://amigo.geneontology.org/amigo/term/GO_0006412
